Organism: Homo sapiens
Source: Harmonizome dataset GeneRIF Biological Term Annotations
Set type: biological term
Association: gene-biological term associations from literature-supported statements describing functions of genes
Measurement: association by literature curation

Genes (172):
APOD, IL1RAPL1, SLITRK1, FGFR1, DSCAM, VCAN, CAMSAP2, ARHGEF18, RAP1GAP, SHANK3, SHB, RND2, LAMC1, PSEN1, ITGA9, GPR50, PRKCD, GDNF, GFI1, CAMK2G, ARF6, PXN, TRPC4, SH2B1, HDGFL3,
TNFRSF19, WWOX, WNT3A, PREX1, RHOQ, HBEGF, SLIT3, RAC1, EPO, EXTL3, NEUROG1, MYLIP, NTRK1, FGF1, GRN, ACHE, P2RX7, SPAST, CCDC120, GSK3B, NTRK2, EGFR, DGKA, CDK5, NRG1,
OGN, ALK, MGAT5B, ARHGAP20, NRTN, LAMA3, CASK, APOE, PTPRM, SNCAIP, ADD2, NPTX1, KIF5A, NGF, NDEL1, GLO1, KDM1A, PRKCE, CASP3, ZFYVE27, LRRK2, TP53, ALS2, MAPT, GFRA2,
SLC25A12, FUT9, KCNJ9, RTN4, DOK4, SIRT1, GNAI1, IGF2, JUN, TWF2, SEPTIN9, SNCA, SMN1, SOD1, KIF13B, MAPK3, TRPC1, CHRNA7, KLHL1, RHOA, PTPN11, TRIO, PDGFB, ARHGAP32, CDK16,
IGFBP2, FEZ1, SPTBN1, FZD3, REG1A, BCCIP, STX16, NOTCH1, SLIT1, ARHGDIA, TOR1A, KCNH2, NAV1, MAPK1, NCAM1, WNK1, PHACTR3, LAMA1, CNPY2, SYN1, MMP3, VAV2, STMN2, EPHA8, GJD3,
AURKA, DISC1, DPYSL2, LINGO1, GRIN1, DOCK4, JAK3, ZNF804A, RTN4R, TSC1, NDN, CYTH2, FKBP4, PAK1, VIM, FRMD7, ARHGAP1, MAPK8, PLXNB3, CBFA2T2, RAPGEF2, APP, NDE1, VAPA, ITGB1,
SEMA3A, DTNBP1, DGKB, SS18L1, RAP1A, FGF2, NFKBIA, DLL4, DVL2, SPRY2, ARHGAP33, PRAG1, HSP90AA1, PRKCI, MARCKS, CDC42, GDPD1, BMP2, SLIT2, CNTN2, NFASC, ARHGEF25

Gene list: neurite
